# WP147 Kit receptor signaling pathway

Organism: Rattus norvegicus
Source: miEAA, miRWalk Pathways mature

microRNAs (6):
- rno-miR-132-3p
- rno-miR-182
- rno-miR-212-3p
- rno-miR-290
- rno-miR-335
- rno-miR-96-5p
